Tmem236
Mus musculus, miEAA, miRTarBase mature

microRNAs (15):
mmu-miR-297b-3p, mmu-miR-320-3p, mmu-miR-466a-3p, mmu-miR-466d-3p, mmu-miR-466d-5p, mmu-miR-466e-3p, mmu-miR-466f, mmu-miR-466f-5p, mmu-miR-466i-5p, mmu-miR-466k, mmu-miR-466l-5p, mmu-miR-466n-3p, mmu-miR-467g, mmu-miR-669f-3p, mmu-miR-669m-3p
